AMPA glutamate receptor complex (GO:0032281)
Caenorhabditis elegans, WormEnrichr library GO Cellular Component GeneRIF Predicted zscore

Set type: genes predicted for the term from their co-expression with genes already linked to it

Genes (200):
abts-3, aex-3, aexr-3, alr-1, apt-9, arcp-1, arrd-4, attf-4, B0198.3, bug-1, C03H5.6, C09G1.4, C29H12.6, cab-1, cah-6, ccb-1, cdka-1, ceh-17, ceh-24, cest-19, cfi-1, cha-1, clh-2, cls-3, cmk-1,
cpna-5, ctbp-1, D1005.6, daf-19, daf-3, daf-37, daf-5, ddr-2, dep-1, dgk-1, dgk-3, DH11.5, dmsr-8, dop-5, dpy-23, drn-1, dyn-1, eat-4, egl-2, egl-21, exc-7, exp-2, F07A5.4, F10E7.9, F19C6.3,
F25E5.16, F28E10.1, F32B5.7, F54C8.6, F54E4.3, F54G2.1, flp-1, fmil-1, frm-3, frm-8, gar-2, gbb-1, gbb-2, glb-25, glc-3, glr-3, gogo-1, gpa-7, gpb-1, grk-1, H10E21.5, H11E01.3, hst-3.2, ida-1, ilcr-1,
inx-1, irld-2, jac-1, jip-1, jnk-1, K09F5.6, kcnl-1, kcnl-3, kvs-2, kvs-3, lad-2, ldb-1, lgc-39, lgc-56, lge-1, lim-4, lrch-1, M03C11.1, mab-20, madd-2, madd-4, mapk-15, marc-5, mec-4, mfsd-6,
miz-1, myrf-2, ncx-4, ndrr-2, nep-11, nlr-1, npr-16, npr-2, npr-3, npr-7, nrsn-1, nrx-1, nssp-60, nssp-70, olrn-1, pag-3, pde-1, pde-3, pdl-1, pghm-1, pll-1, plx-2, prhg-1, ptl-1, ptp-3,
qui-1, rab-3, rbf-1, rgs-6, rhgf-1, rig-1, rig-3, rimb-1, rrc-1, sad-1, scd-1, seb-3, ser-2, sipa-1, slo-1, snn-1, sol-1, spc-1, srsy-2, sta-1, stn-1, sto-2, sul-2, syd-1, syg-1,
syg-2, T13A10.2, T28D6.4, T28D6.5, tba-5, tbc-16, tbc-8, tmc-1, toca-1, tpa-1, trk-1, trp-2, twk-17, twk-2, tyra-3, ubc-17, ubc-21, unc-1, unc-10, unc-103, unc-104, unc-119, unc-18, unc-2, unc-25,
unc-41, unc-44, unc-51, unc-6, unc-64, unc-7, unc-70, unc-73, unc-79, unc-80, unc-9, vab-15, VM106R.1, W03G11.4, W05H12.1, Y54G2A.26, Y64G10A.7, Y73F8A.5, Y97E10C.1, zag-1, zfh-2, ZK265.7, ZK287.1, ZK721.3, zoo-1
